Term: B-lymphocyte
Species: Homo sapiens
Database: TISSUES (Jensen lab), knowledge channel; confidence from 1 to 5
Description: Any of the lymphocytes that have antibody molecules on the surface and comprise the antibody-secreting plasma cells when mature.
Identifier: BTO:0000776
Parent terms: is a lymphocyte
Child terms with annotated genes: pro-B-lymphocyte (8)
Aspect: BrendaTissueOBO

Genes annotated directly: confidence 4, UniProtKB-RC (9):
CHST15, CFL1, RO60, EPB41L2, SDCBP, NAIP, E2F3, IL37, GTF2H2
